PMC9096128-Table 1.docx-0-AKT1 AKT1
Homo sapiens, Enrichr library Rummagene kinases

Study: PMC9096128
Set type: gene sets mined from supplementary tables of open-access papers
Resource: https://rummagene.com/

Genes (20):
- PIK3CG (phosphatidylinositol-4,5-bisphosphate 3-kinase catalytic subunit gamma)
- GATA3 (GATA binding protein 3)
- KRAS (KRas proto-oncogene, GTPase)
- NBN (nibrin)
- MRE11 (MRE11 double strand break repair nuclease)
- SETD2 (SET domain containing 2, histone lysine methyltransferase)
- BARD1 (BRCA1 associated RING domain 1)
- BRIP1 (BRCA1 interacting DNA helicase 1)
- RAF1 (Raf-1 proto-oncogene, serine/threonine kinase)
- CDH18 (cadherin 18)
- CREBBP (CREB binding lysine acetyltransferase)
- TRPC5 (transient receptor potential cation channel subfamily C member 5)
- IDH1 (isocitrate dehydrogenase (NADP(+)) 1)
- EMSY (EMSY transcriptional repressor, BRCA2 interacting)
- KDM5A (lysine demethylase 5A)
- FGF4 (fibroblast growth factor 4)
- ERBB4 (erb-b2 receptor tyrosine kinase 4)
- PTEN (phosphatase and tensin homolog)
- PAK5 (p21 (RAC1) activated kinase 5)
- STAG2 (STAG2 cohesin complex component)
